Organism: Mus musculus
Source: miEAA, GO Annotations indirect mature

microRNAs (5):
mmu-miR-16-5p, mmu-miR-466d-5p, mmu-miR-466i-5p, mmu-miR-466k, mmu-miR-466l-5p

microRNA set: positive regulation of tolerance induction to tumor cell (GO:0002845)
